ENDOPLASMIC RETICULUM
Homo sapiens, Enrichr library COMPARTMENTS Experimental 2025

Set type: proteins located in a subcellular compartment
Resource: https://compartments.jensenlab.org/Search

Genes (143):
FNDC3B SH3D19 ITFG2 TMEM214 GANAB RTN4 VAPA PRR11 GNPTG RCN1 PGRMC1 MXRA7 STIM1 PPM1D GDAP2 SELENOS NSDHL DNAJB11 EYS PDIA4 SCD FDFT1 MPDU1 EI24 ZSCAN21
PTPN1 STC2 HSP90B1 INF2 PDIA3 PFKM EMD MOK VRK2 ASPH SOAT1 CYB5B SSR1 MOSPD2 DNAJC1 CES1 CDS2 UFL1 CSGALNACT2 SEC62 ELOVL5 CERS2 UCKL1 PDZD8 P4HB
CLN6 COL25A1 PTDSS1 CPVL MGST1 NOMO1 DNAH14 SLC39A14 MTDH SERPINH1 UBXN4 DNAJB12 RTN3 SEMA4D SHLD1 TP53I11 LRRC59 ERLIN1 ITGB1 EBPL STT3B SYVN1 MESD DHCR7 FKBP7
CLCC1 RPN1 BAZ1A FXYD5 PRDX4 CALU TOR1AIP2 PDIA6 P4HA2 DERL2 SGPL1 LAMA4 PCNX2 CLPTM1L SPTLC1 RCAN2 MAP2K3 POFUT3 CYP2S1 RRBP1 IER3IP1 MMP1 SEC61B BEND6 TECR
DNAJC3 TMCO1 ASTE1 CYP51A1 PDZK1 DERL1 IKBIP BCAP31 MPZ P4HA1 TMX1 ATP2A1 KTN1 FKBP8 FAM234B RPN2 MANF LPCAT2 LRPAP1 APMAP SLC16A14 CISD2 DGAT1 VAPB JSRP1
DDOST KCNQ2 SLMAP PRKCSH FNDC3A CYB5R3 ARL6IP5 RCN3 LPCAT1 SEC61A1 CANX KCTD20 NKRF ERLIN2 PREB CCDC47 LAMC1 GBP5
